Organism: Homo sapiens
Source: Enrichr library DisGeNET
Set type: genes associated with a disease
Resource: https://www.disgenet.org

Genes (306):
CDKN1A, MGLL, APOA5, NECTIN2, NOD1, PAMR1, PHLDB1, PTGS1, ZNF713, NPC2, IRF3, LRP2, GLB1, ABCD3, TUB, GATAD2A, ATP1A2, AGTR1, EFCAB13, CASP9, ADAM12, APOE, COL4A1, ICAM1, HMGCR,
ABCC1, ABCC8, CAPN5, PROK2, LCAT, SAMM50, FAM117B, CDKAL1, KDR, TLR10, RHCE, LDAH, MAML3, ABCG8, F11, SYT17, MTHFD2L, TTR, IL1R1, UBASH3B, DHCR7, IFNAR1, TXNL4B, SPOCK3, VCL,
ZPR1, MMP10, PON1, PLCG1, ZHX3, CNTF, RXRA, PRKAG2, DHODH, ALMS1, HFE, MAP3K5, ZFHX3, TPM1, UGT1A7, SEMA5B, NPSR1, ELN, TRAF2, CPAMD8, ASGR1, IL12A-AS1, VIM-AS1, NPC1L1, RBMS3,
APOC3, ITPK1, NAA25, PTEN, CD36, PKD1L3, ESR1, SLC22A1, PRKCH, APOA1-AS, TM6SF2, GAS6, RIPK1, TRPS1, MAPK7, FN1, F7, MATN2, OMP, LPA, GPX1, NLRP1, HTR2A, SH2B3, TFPI,
C12orf43, ABCG1, ARCN1, PXK, RAF1, LPAR1, TMEM258, KANK2, ABCA1, APOC4, APP, ATP2B1, TSHZ2, FADS1, IRAK4, NAT2, KIF11, TPH2, ABCB11, APOB, UBXN2B, FCGR2A, CARM1, ANKRD17, PGS1,
BORCS8-MEF2B, NOS2, MYBPHL, PLEK, NRG3, FUT2, GMIP, PDE4B, UGT1A10, USP24, DOCK7, WFS1, PCSK5, NOS1AP, MICA, CD44, TRH, CERT1, LPL, TYMS, RORA, PGR, TOP1, HNF1A, STARD13,
ICA1L, CYP7A1, TGFBR1, BORCS8, THOC5, PPARG, PPARA, CYP2B6, LDLR, CSNK1G3, APOA1, APOC1, LIPC, PTPRD, BCL3, FKBP1A, KCNE3, PCSK6, ACADS, HAPLN4, FUT3, IL1R2, MYRF, PRKCB, IRS1,
CYP1A2, F5, TTC39B, ARNT, VLDLR, BAZ1B, CD4, PRKCQ, MARCHF8, FOXJ2, MACO1, CEBPB, GCKR, UGT1A6, PLEC, TOM1, BCAR1, SMARCA4, PHC1, CD40, LIPC-AS1, ACAN, HLA-DRA, SLC30A3, ADRB3,
IGF2R, RORA-AS1, LAIR1, UGT1A3, FTO, ABCA6, STARD13-AS, SELP, HAVCR1, PCTP, SGCD, UGT1A5, F10, SIK3, UGT1A8, MECOM, MYH3, UBXN4, LINC02499, CACNA1C, SLC1A7, UGT1A9, UBXN7, MASP2, RGS12,
MARCHF1, STARD9, AKT3, DOK7, CMTM6, PLA2G5, CPT1C, ZNF101, LRP8, IL23R, ABO, ABCG5, PCSK9, CYP4B1, TRAPPC6A, SERPINA10, SUGP1, MEF2B, SORCS1, USH2A, FER1L4, HNF4A, RAB3GAP1, KL, CHLSN,
EVI5, TOMM40, PDXP, DNAH11, ASAP3, CDKN2A, UGT1A4, NCAN, TGFB3, BUD13, REN, EDN3, BRCA2, HPR, TCF7L2, KCNE1, HLX, BAG4, CETP, ZNF568, ABCC3, ZFP91-CNTF, ZCCHC8, FRK, SDCCAG8,
ABCA4, NPSR1-AS1, RYR2, LRP1, GPAM, SOCS6, APOC4-APOC2, PBX4, DOCK6, PLA2G4A, CUBN, RIN2, SLC44A4, EDN2, ARRB1, CELSR2, SPTY2D1, ENDOG, DNASE1, CPT2, POLK, FADS2, ADAMTS3, MMP14, LIPG,
ST3GAL4, INSIG2, CHUK, UGT1A1, SORT1, ACADL

Set: Serum total cholesterol measurement
